# Msrb3

Organism: Mus musculus
Source: miEAA, miRTarBase mature

microRNAs (4):
- mmu-miR-214-3p
- mmu-miR-494-3p
- mmu-miR-706
- mmu-miR-761
